# protein-DNA complex assembly (GO:0065004)

Organism: Danio rerio
Source: FishEnrichr library GO Biological Process 2018
Set type: genes annotated to a Gene Ontology biological process

Genes (23):
sart3 zgc:113984 swi5 dmc1 zgc:173552 hist2h2l rag2 si:dkey-23a13 chaf1b cenpa chaf1a rag1 si:dkey-108k21 rad51 zgc:194989 h3f3a si:ch211-113a14 si:ch211-190p8 zgc:173585 naa60 si:dkey-261m9 zgc:112234 spty2d1
